GO term: vesicle cytoskeletal trafficking
Species: Homo sapiens
Database: Gene Ontology annotations
Description: The directed movement of a vesicle along a cytoskeletal fiber such as a microtubule or and actin filament, mediated by motor proteins.
Identifier: GO:0099518
Synonyms: cytoskeletal fiber-based vesicle localization; vesicle cytoskeletal transport
Parent terms: is a cytoskeleton-dependent intracellular transport; is a establishment of vesicle localization
Child terms with annotated genes: vesicle transport along actin filament (4); vesicle transport along microtubule (46); synaptic vesicle cytoskeletal transport (17); dense core granule cytoskeletal transport (9)
Aspect: biological process
Evidence codes: IBA biological aspect of ancestor; ISS sequence or structural similarity

Genes annotated directly (2):
- F8A1 (coagulation factor VIII associated 1): involved in, ISS; IBA
- CCDC186 (coiled-coil domain containing 186): involved in, IBA

Further genes annotated to more specific terms (53):
HAP1, VAMP7, AP3S2, KIF1C, BLOC1S2, KIF13A, KIF1A, KIF3A, TRAK2, ACTN4, BLOC1S1, SYBU, MAP2K1, KIF5A, WASL, BLOC1S5, TANC2, SYT4, AP3M1, TRIM46, KIF3B, AP3M2, NDE1, RAB1A, BLOC1S3,
TRAK1, KIFAP3, DTNBP1, AP3B2, HTT, PAFAH1B1, FYCO1, AP3D1, AP3S1, PPFIA2, KIF5C, KIFC2, BLOC1S6, MYO5A, BICDL2, NDEL1, SNAPIN, BICDL1, FNBP1L, AP3B1, KIF1B, KIF16B, DYNC1I1, KIF28P, KIF5B,
BLOC1S4, CLN3, CDR2L
